NONMMUG035808
Mus musculus, miEAA, NPInter mature

microRNAs (8):
- mmu-miR-149-5p
- mmu-miR-3064-5p
- mmu-miR-344e-3p
- mmu-miR-1192
- mmu-miR-495-3p
- mmu-miR-339-5p
- mmu-miR-3085-3p
- mmu-miR-129-2-3p
